# Cf2 (Chorion factor 2)

Organism: Drosophila melanogaster
Source: ChIP-Atlas target genes
Method: ChIP-seq peaks within 1 kb of the transcription start site, averaged over public experiments; at most 1,000 genes are listed

Genes ranked by mean peak score (1000):
ORY, ave, Rpn6, His4:CG33909, His4:CG33905, His4:CG33903, His4:CG33901, His4:CG33889, His4:CG33887, His4:CG33885, His4:CG33883, His4:CG31611, His3:CG33866, His3:CG33863, His3:CG33860, His3:CG33857, His3:CG33854, His3:CG33851, His3:CG33848, His3:CG33845, His3:CG33842, His3:CG33839, His3:CG33836, His3:CG33833, His3:CG33830,
His3:CG33827, His3:CG33824, His3:CG33821, His3:CG33818, His3:CG33815, His3:CG33812, His3:CG33809, His3:CG33806, His3:CG33803, His3:CG31613, CG32939, CG18542, TAF1C-like, MESK2, RhoGAP93B, eca, CG5916, Mic26-27, kibra, p24-2, Unc-115b, Capr, Hsp70Ba, osa, Pxt,
RpL32, CG7943, Snx27, Nrg, CG14441, CG14440, PGAP3, Hsepi, Gp150, mnb, CG6788, CG11857, mtSSB, rngo, Cdc50, janB, janA, Sry-beta, Sry-alpha, CG8613, Hacl, Coq7, MED7, Cap-H2, Creld,
CG9641, CG3165, mi, RabX1, CG4502, CG1142, Hsp70Ab, Hsp70Aa, CG1965, CG1105, Dpit47, Adf1, XNP, CG5116, CG42488, Rs1, CG30373, His2B:CG33904, His2B:CG33898, His2B:CG33896, His2B:CG33894, His2B:CG33892, His2B:CG33890, His2B:CG33868, His2A:CG33865,
His2A:CG33862, His2A:CG33850, His2A:CG33847, His2A:CG33844, His2A:CG33841, His2A:CG33838, His2A:CG33835, His2A:CG33832, His2A:CG33808, hts, CalpA, CG4281, CG2924, CG14054, CG13096, Oatp30B, Usp5, BtbVII, eIF3c, CCHa1-R, wmd, levy, mth, Ptpmeg, OstDelta,
CG14488, Epg5, jagn, SCCRO4, Pex23, Paip2, Pym, CG31122, CG17129, Pp2A-29B, CSN8, pug, CG46459, CG14683, Usp47, DnaJ-1, stx, ras, Unc50, CG8043, CG11755, Atx2, CG12096, Bap60, pds5,
Mppe, Ube3a, CG7600, Vps36, Liprin-beta, eIF3f1, CG15362, CG15356, Prosalpha7, CG1671, tej, CG6325, CG13692, CG11885, hdm, Ykt6, Flo2, CG32590, Grx5, CaBP1, Sox14, Mtch, Mkp, CG34140, CG14657,
PolA1, lbe, Rrp40, Eno, aurA, CG3281, CG9175, Tango6, Pif1B, Pif1A, Nak, CCT7, cyst, CG18596, Naa30A, CG11409, Pvr, rux, Sema1a, MCTS1, PIG-C, HDAC6, CG9114, Dpm2, CG12016,
klar, fra, BORCS6, rb, CHOp24, Srp14, EloB, Bka, GC1, CG12213, Sumo, elB, Plap, CG9215, CG8097, CG31922, Tpr2, SMC1, Hsp68, gammaCOP, PpD3, CG12948, shtd, CG6299, CG6294,
CG12163, Ste:CG33247, Ste:CG33243, Ste:CG33239, Ste:CG33238, Ste:CG33237, Sik3, Ptp61F, 312, nanos, His2B:CG33910, His2B:CG33908, His2B:CG33906, His2B:CG33902, His2B:CG33900, His2B:CG33888, His2B:CG33886, His2B:CG33884, His2B:CG33882, His2B:CG33880, His2B:CG33878, His2B:CG33876, His2B:CG33874, His2B:CG33872, His2B:CG33870,
CG15118, CG15111, CG11779, eIF4E6, CG1951, nclb, bun, M6, Glg1, CG30016, CG30015, CG11964, unc-5, Taf7, EMC1, l(3)73Ah, CG32163, tHMG1, Spec2, RpL13A, Dph4, CCT1, robo1, wake, loco,
Ccdc85, His1:CG33813, His1:CG31617, jvl, eff, CG31493, RpS10b, a10, Jupiter, Fit2, CrebB, dome, Ubqn, stl, Ptpmeg2, CycB, CG42788, vimar, spin, CG4853, CG30156, CG17002, wdb, CkIalpha, Sf3a1,
Irc, CG9003, CG34228, spas, Miro, CG11030, Tnpo-SR, Snapin, HemK2, sov, Kyat, dUTPase, Pex10, Chc, CG12099, Art8, Rab10, Dys, CG17068, mrn, inc, CG14795, CG12301, smid, TER94,
SMSr, Vps16A, TrpRS, bsd, shi, RanBPM, ND-ASHI, Fum1, pad, mRpL42, SF2, PIG-N, CG4612, Pcif1, Brca2, Spn, CheA56a, CG30122, Sirt4, CG4119, Mcm5, CG14442, Art1, Zdhhc8, BCL7-like,
Spag1, CG5004, kay, Hsp70Bb, sob, RpL18A, MESR4, Pep, lilli, NTPase, jigr1, RhoGAP68F, ND-SGDH, Atf-2, Idh3b, bic, CG17574, Pax, CG13085, Alp12, Socs16D, snama, nsl1, mys, fs(1)h,
c(3)G, Acyp2, nonC, Rab39, Pdp, lost, Fibp, Deaf1, CG9853, Sar1, RpS28a, Mgat2, Axn, Phm, Pask, udd, Cul4, CG3760, CG30427, snf, Ubc7, SMC3, Ino80, Cdk7, Aptx,
CG5273, drn, RpS2, eIF1A, Vps39, Usp1, Polr2J, CG15141, Yip1d1, Regnase-1, CG5510, conv, Sps1, CG9636, CG33722, CG18749, tio, bdg, chk, Lk, CG45092, CG34039, CG2224, CDase, TTLL4A,
CG46398, Mob2, CG33695, ctrip, Girdin, MnM, ATbp, NiPp1, CG6805, Cul5, Bicra, raskol, omd, lbl, flfl, Dbp45A, CG13742, prg, Agpat2, Cep135, CG10347, ATP7, Sec61alpha, IntS8, Daxx,
mRF1, CG9426, CG6761, CG16711, Ubc6, GCS2beta, CG5131, tud, Vps45, CG9393, CG13917, milt, alph, Dpm3, CG31041, unk, mu2, Hsp110, Cnb, CG9135, row, RpS30, ssx, Rab30, Caper,
psidin, PIG-L, CG1635, shot, asp, Vps15, CG8420, bocks, CG8312, apt, CG30389, mRpS17, Nop60B, Map205, Mapmodulin, STUB1, CG31698, CG15404, Awh, mute, PIG-V, fax, Serinc, Hcs, HDAC3,
CG45100, sima, ast, S, mib1, Rubicon, pyd, Tfb1, Arc2, Sbf, Ntan1, SERCA, CG30349, CCT8, TfIIFalpha, CG1024, pod1, gudu, Coa8, CG5149, CG14818, C3G, FAM21, CG11180, Ehbp1,
CG4707, CG42361, CG42360, Kpc1, CG42542, ap, Zip99C, SkpA, Hmt4-20, CG34133, Tsp39D, G9a, CG3038, CG18810, rump, CG44774, Atpalpha, CG10600, Hers, Meltrin, CG42271, noc, THADA, ftz-f1, COX4,
Torsin, Mgat1, Cbp80, CG43308, ATP8A, mbt, Top1, ssh, pon, Nmnat, Alms1a, mRpL4, Sec24CD, CG4440, Nph, Nlp, Or9a, Neb-cGP, CG4622, CG11413, Hil, CG9945, Rab21, Coa7, Cap-D2,
CG15073, Bub3, ArfGAP1, z, boi, RpL36, Mybbp1A, Mms19, Kat60, CG31974, CG11454, Sec23, MTA1-like, CG9044, CG3548, ATPsynF, ND-B14.5A, Bulli, CG31955, CG2818, CG10147, su(w[a]), l(3)psg2, pan, aux,
CG31516, CG1407, CG12129, Odj, CG4174, CG13380, stwl, CG3919, CG34409, Hsp83, CG14965, Vps29, Tfb4, CG30195, CG2852, Nup358, CkIIbeta, sud1, hppy, PIG-S, Klp67A, CG4452, CG11168, fln, PhKgamma,
Nup153, Nca, MCU, CG9784, CG7646, Pp1alpha-96A, Hip1, beta-PheRS, U4-U6-60K, Cortactin, CG7564, AnxB9, Mfap1, BEAF-32, ush, Rab6, Rab35, Phae1, Dd, CG1486, Scm, Dh44, CG8617, PRL-1, epsilonCOP,
KFase, Upf1, Scsalpha1, l(2)gd1, Usp7, Reps, ms(3)K81, chic, Rrp46, Rb97D, Irp-1B, CG5500, CG4610, Fen1, Dek, RpS29, Wdr33, CG9776, CG2182, CG15629, CG14645, Nipsnap, hop, Tim8, RIOK2,
P5CDh2, GlnRS, CG34148, ecd, CG13806, vers, Usp32, Rab8, CG15390, Atxn7, PGAP5, homer, P58IPK, Liprin-alpha, CG2519, enc, tkv, CG11263, tei, heph, Rpn10, Pop2, CG6928, CG2003, lab,
su(sable), Dredd, Hsc70-5, HSPC300, CG8531, CG3732, CG3163, mam, Der-1, CG13506, Der-2, COX7A, Arl2, grsm, Tsr1, Spc25, Pde8, Ggt-1, CG7394, CG6791, COX7AL2, knk, foi, blp, GstO1,
CG5478, dlp, Ste:CG33245, Ste:CG33244, RecQ5, CG7650, miple2, hry, cpo, Ttc19, TAF1B, Sac1, Psf1, Invadolysin, CG32318, CG17698, Acn, Smg5, PAN3, Ance, mkg-p, Pi3K68D, Tpt, CG13667, gzl,
dock, FIG4, CG3862, sw, Sf3b1, Nle, tal-AA, tal-3A, tal-2A, tal-1A, goe, Tmhs, Nsun5, CG42359, Aprt, fab1, RtcB, CycT, CG33981, Tfb5, Rtnl1, Pat1, GstE12, CG31917, lz,
SmE, CG34132, vilya, sut1, slv, dwg, P5CDh1, CG14563, Tom7, Ccm3, CG8229, CG6136, CG33199, Rpp20, COX6B, CG33932, CG18809, sofe, eIF3a, CG2186, CG1074, wgn, CG3335, spoon, eIF2gamma,
Usp16-45, Su(var)3-9, Set, sgl, mRpL47, Tmem63, Npl4, Kdm3, uno, CG8176, CG6845, sr, RpL26, Rad51D, EMC3, Dpy-30L1, CG8046, CG3902, sra, UQCR-14, CG9515, CG14561, Bin1, BTBD9, Atg8a,
myo, ey, MFS10, gro, Rme-8, SP1029, ubl, mip120, koi, Hira, CG11342, wapl, pix, Srp68, Atg1, RhoGAPp190, CG31106, Saysd1, lmgB, lmgA, htk, CG17834, BubR1, CG8950, Mov10,
Sym, Rop, Ras64B, Madm, ewg, CG3777, CG14326, CG14324, stet, bigmax, Hmu, vib, Trp1, ReepB, HP4, Ent1, CG8209, Smurf, CG30105, Syb, Sap-r, viaf, zf30C, spag, sd,
MFS16, DnaJ-60, CG42568, CG34203, CG12118, Alg9, IntS4, cmet, cana, Svil, Su(var)2-HP2, Sec61beta, Cul3, Cisd2, Brd8, ref(2)P, Stat92E, RNaseZ, CG42673, CG3744, CG3407, CG31381, CG17712, CG17648, CG12909,
CG11089, fus, Zip48C, MESR6, hyd, galla-1, exu, smp-30, ps, bug, Sec3, Diap2, CG8405, COX7B, SNF4Agamma, CG5757, CG5098, Zmynd8, Oscillin, Apt1, Asator, kto, bchs, Atg14, Xbp1,
Vap33, Spt7, CG9406, CG15814, btn, ZnT63C, MED25, Hs6st, Efa6, CG14968, l(2)k01209, fry, cnk, Srrm1, Pcyt1, CG3609, CG16717, rut, nuf, Pex1, MrgBP, Ggamma1, Cat, CG13751, TTLL4B,
Hsp60A, AttD, l(2)34Fd, cpb, Rab14, CG7632, CG11309, l(1)G0289, Sirt1, Prtl99C, DnaJ-H, Dus4, Atg16, Patr-1, bdwf, Lhr, Bap55, CG6729, Cubn2, CG14130, ytr, eIF6, Ogdh, nmo, Pop4,
CG42324, CG32267, CG14971, Uck, Spx, RtGEF, Rcd2, Rbcn-3A, La, sordd1, CG34290, stv, Rga, Atu, usp, CG9289, CG4313, Actn, svp, Ndfip, Krn, Dim1, CG7484, fz4, esg
